BT16
Homo sapiens, Harmonizome dataset DepMap CRISPR Gene Dependency

Atypical Teratoid/Rhabdoid Tumor cell line (Cancer Dependency Map)

Link: https://depmap.org/portal/cell_line/ACH-001020
Set type: cell line
Association: gene-cell line associations by sensitivity of cell line to gene knockdown
Measurement: relative cell proliferation

Genes (1324):
CRYAA, HTRA3, LMBRD1, EHD2, BCAM, CADM1, ABR, CHKB, EPHB6, PABPN1L, CLIC1, FNBP1L, PDXP, HPS3, LIN7A, SAMD5, SLC30A1, CAVIN3, GALC, JAKMIP1, EPHA1, PGM1, MXD1, ZNRF2, TENM3,
HERC5, DNER, CIB1, ZDHHC2, SLC23A1, KCNS2, OTOF, SERPINE1, ABRA, KIF3C, CHST2, ATP8A2, SLC25A47, SNAP47, LRRN3, SMYD2, ZKSCAN3, FBXO31, OLAH, TRO, ERO1A, HOXD4, ZNF7, KAZALD1, ATP6V1C2,
VSIG2, ABI3, CHIC1, STUM, RNF167, TENT5B, FYRD1, CCSAP, PTPN21, NLGN4X, UCMA, ZNF821, CD68, JAKMIP3, NPPB, FSTL3, CD83, PLEKHG5, RAD51AP2, NEURL1, TMEM139, TMEM184B, DLX4, MUC7, KMT5C,
RAX, SOAT1, EPHX3, HES3, MEI1, F7, ALPK2, BHLHE23, TMEM179B, IRF7, CYP20A1, SGCZ, RELL1, FAM241A, CST2, BTBD1, ADAMTS12, NRBP2, INSIG1, CACNG7, IZUMO4, MBD1, INPP4B, GFRAL, IGSF21,
ABCC4, LOXL1, LMAN1L, HACD1, GPC1, DFFB, BEST4, TRAF1, GPR27, MUC22, PLD1, ZNF786, FBXL8, CYP27A1, CXCL14, CAMK2G, SEPTIN8, KRTAP5-5, EXOC3L1, ZNF8, ZSWIM5, CALML4, GSX1, ZDHHC20, TSPAN4,
PRRC2B, CD37, DECR2, SAT1, RNASEH1, C1QTNF7, KCNG2, TMEM278, TNNC1, PRMT2, ATN1, TYMP, SETD9, ZDHHC16, MBIP, FZD9, LZTS3, ARL14, PCSK4, ASB2, SLIT2, TEX22, DMPK, SSTR5, CRH,
BICD2, ZNF337, GALNT7, KNDC1, G0S2, CACNA2D4, TCTN2, MGAT4B, NUDCD2, KCNK4, PTK6, TM9SF1, TBC1D4, BDKRB2, C19orf44, NME3, NUMB, ADPGK, ME2, FBXO46, DLG3, ROM1, PDE6D, ROPN1L, SFTPC,
PACS2, PPFIA3, ITGB7, SGSH, ZNF397, GALK1, ITIH6, ZSCAN9, IFT172, TNIP3, NT5C, NUDT16, CFAP43, LCAT, SUN3, NRG1, PPP1R12B, CARF, MARCKS, LCTL, IRAK2, STOX1, NAT16, PRDM7, GPANK1,
CLU, CYP2B6, HEY2, PARD3B, KCNJ14, HOXB6, NIPAL2, ZNF653, ZNF438, COLGALT1, ZMYM3, MTNR1B, ZNF18, PIRT, LHX4, CALY, RNF26, TREML1, SLC15A3, CDA, SBK2, KRT9, RITA1, KLHL42, TATDN2,
TUBB2A, SLC6A12, SH3GLB2, CRYBA2, KIFC2, ERBB4, ELL3, KCNIP2, IL34, ZNF609, C11orf91, MAP3K6, CACNB4, SLC75A1, PDIA2, KL, ACADL, SPTBN5, TNFSF8, ARSA, NRM, SIGLEC6, SLC27A5, HRAS, STON1,
C1orf226, KCNG4, CNNM1, LYPLA1, TMEM163, RHBDL3, RASGRF2, SLC14A2, CLEC11A, NOTUM, PPP1R3B, SOX18, PEAK3, AADACL2, FIBP, APAF1, WNT9A, ARAF, COL27A1, DCC, SLC22A2, KRIT1, ARGFX, PHYKPL, CSNK1G1,
KHK, CCR10, CDC25C, PLCB3, OXT, MLN, A3GALT2, PFKFB1, FOXL2NB, CAMKK2, NGEF, VWA1, APOBEC2, HMCES, TRIB3, PAQR5, INO80E, H3C12, CRB1, TPP2, RBFOX2, PRIMA1, UNC5CL, RNF207, HROB,
BID, NKX6-3, ADRB1, DNAJB7, NPAS1, NWD1, PTPRF, IDUA, CCDC33, HPS6, IP6K2, PCDHB16, CCDC88C, KCNG1, PCDHGA1, CLCNKA, WNT9B, NFKBIB, SFT2D1, RFXANK, MFSD2B, GPR20, TACR1, USP15, ZBTB45,
CDHR1, HES4, LCN6, HPCA, CNTRL, CCDC149, FOXO4, SAMD15, MPG, LACTB2, ZNF446, ARL13B, PI4K2B, ZNF579, H6PD, C1orf210, SLITRK5, ISOC2, ZFP41, STK10, POU5F2, RNF152, SLC35E3, TMEM185A, KLF6,
TBX2, ZNF764, TXLNG, GPBAR1, PDF, NRN1L, RAB33A, FAM24B, CREB3L2, TAS1R1, TIE1, MTFP1, HLA-DMA, PPP1R14C, A2ML1, AIG1, FOXS1, GFOD1, SEMA4C, SBF1, SLC28A2, SLC25A29, KCNS3, FAM234A, ARHGEF2,
RSBN1L, KLF2, TMEM233, FSCN1, ZNRF3, TTC39C, VAMP2, DIS3L, VGLL4, TM6SF2, SLC1A6, DTD2, CYB5D2, DRC2, GRTP1, MAIP1, HADHB, PRNP, LRRC28, RNF149, CDK5, ADAM8, SDCBP2, KCNJ8, TMEM223,
TNNI3K, CEP72, KCNJ11, PIK3R2, TMIGD3, CACNA1C, CBLN2, FAM111B, NAA16, NFKBID, TTLL4, KRTAP5-2, TSPAN1, SERPINA11, TMEM18, BTNL8, OVCA2, SOX2, SLC29A2, AMN, RHOD, ARHGEF33, SPATA33, C1QTNF2, VPS33B,
CYS1, KRT20, LPAR3, DVL1, DNAJB2, POMGNT1, EPHB4, PCED1A, IRF3, PCMT1, GUCA1B, FBXW5, PSTPIP1, NINJ1, MAML2, FNDC11, FBXL16, HEATR6, SHBG, GLTPD2, SCTR, PNPLA2, LANCL3, ADAMTSL3, MIER1,
PPFIBP2, IQSEC3, FNDC10, SYTL4, H4C3, RETREG2, GAPDHS, PAQR3, HDIP1, PNRC1, WNT2B, SLC16A6, SERINC4, TPD52L2, LAMB2, NCR1, LVRN, NIF3L1, SLC67A1, SVIL, INO80D, MAP7D3, EPB42, ZDHHC7, TOR1AIP1,
DCAF5, TMEM178B, SLC17A1, MXD4, SLC5A1, CD7, HDAC5, PAXX, LBX1, H3C10, ERAP2, C16orf86, AZU1, RPL3L, KLHL18, PM20D2, EMILIN2, HSD11B1L, KCNK9, CCDC14, C22orf23, HYAL2, PUDP, ZNRF1, FILIP1,
HSD17B11, AGXT, DUSP28, SLC2A6, MGAM, SPARC, KIAA0319, BIK, ZNF287, SRGAP3, AVEN, HOXB7, H4C7, ADCY9, PLEKHM3, GALNT6, PRM2, PTGIR, C8orf58, ADGRF3, KRT80, ANKRD24, ACTBL2, CDKL5, CAPN1,
SLITRK2, LRRC45, LRRN4, GAA, PPIF, FSCN3, METRNL, GPR17, IL17RB, GPLD1, CA7, MOSMO, FAM174C, ORAI2, HOXD1, DOK2, NAXD, TSPAN13, LHFPL6, RNF44, SFT2D3, TGM5, TNKS, ANHX, SLC6A17,
SDHAF3, OTP, ZNF775, HSD11B2, FBXW2, CIDEC, P2RY13, SMIM8, EPB41L4A, TRAPPC6A, THAP8, RCBTB1, MMP21, CD151, FXR1, OOEP, EPB41L1, HSPA6, TULP1, SPAG16, S100A6, C19orf38, PSCA, SETX, HAVCR2,
LMTK1, ULBP3, WNT5A, ASAH1, PDZD4, ANGPTL7, CSAD, DHRS1, VWA8, PHF13, TOR1B, L3MBTL2, UHRF2, MMP25, KRT4, REEP6, CLDN9, FMR1NB, C4orf33, SPACDR, OR5P3, NAT14, LIMK1, ARRDC1, DNASE1L1,
SMURF1, MPND, FGF10, RP1L1, FEZ2, KIRREL3, CTRL, ARMCX5, NSMF, CCDC92, GLRB, ROBO2, CYP2R1, NDUFA12, CLN5, AMOTL2, GDI1, BMP5, DNAH1, CHIC2, HDDC3, C1orf216, THY1, SMIM7, KDM5B,
C16orf89, TARBP1, TYW2, DRP2, CHRNA4, LONRF2, CEACAM16, PMFBP1, MIGA2, DLX5, TMTC3, HES7, AP1G2, DSC1, LAMC1, NR2C1, MCCD1, CDH17, SLAMF9, FGF6, GREB1, OR52W1, LGALS3BP, SPATA7, CD300E,
ALKBH5, SLC2A7, PGAM5, MBOAT4, PID1, MESP2, CD93, MINK1, KCNQ1, B3GNT3, KLC3, LRBA, SLC25A22, ST7, FAM117B, DAW1, TMEM37, LAMP2, CACNA1H, ZDHHC18, CFAP73, XTBD1, SULT4A1, DIPK1B, C1QTNF4,
POU3F3, NABP2, STARD9, ATP5MC3, FGF22, PLB1, OAS3, SPANXN3, CCNL2, H3C6, SYNPO2L, SIDT1, NOX3, ZNF292, RHOF, RCN3, PLEKHA7, PLSCR4, SNAP29, SCARB1, CDH2, SOX14, C17orf107, SSH2, NHLRC4,
BORCS8, MT1M, ZNF451, CRACR2A, WSCD1, GIMAP2, SIVA1, CALCA, SEZ6L2, PPFIA2, ZBTB46, NT5DC2, MATN1, HLA-DQA1, GOLM2, SCN10A, VIT, CTDSP2, NRGN, SMO, HOOK3, CCDC88B, SCAF1, CLDN1, PTDSS2,
PCDHA3, SRD5A1, ARHGAP31, GLO1, TPGS1, LIMA1, WDR38, PLPPR3, SLC25A24, IL15, TMIGD2, ZDHHC6, PYCR2, BORCS5, NCAN, JPT2, ZNF233, PRMT2IP, MAN2B2, SACK1C, MEGF9, NFASC, RIMKLA, WDR44, CLEC2L,
FAM229A, TENT5D, SPAG8, PLIN4, ZNF750, ADPRS, DUSP9, MAGIX, COTL1, ADGRB1, ENKD1, WRAP73, TRPM5, DCST2, ADRA2C, ZNF517, AQP10, RHOU, SLC9D1, TMEM240, ASB9, TCTA, WTIP, STX2, TSSC4,
AFAP1, FAM153A, ADAP2, ARL4A, PLEKHG6, KCTD18, TTC9C, KCNN1, FAAP100, ART1, OR2B11, B4GALNT4, SOHLH1, EMX1, SSPN, CHGA, RNF139, PCMTD2, HSPB9, JRKL, SOX7, SLC66A2, CLSTN1, MIB1, CORO1C,
GAL3ST4, CA6, SIRT3, LEPROTL1, KLHDC7A, MECOM, RNF215, MFSD11, FGR, LHX8, HABP4, ADAMTSL1, BPIFB6, TRIM5, DAGLB, IL17RA, SCAMP2, SACK1E, FBXW9, ARFIP2, ATCAY, ZSWIM1, ZGPAT, KLHDC10, NECAP1,
UBE2O, ULK1, STK3, SPMAP1, RAD23A, SPNS1, RBBP8NL, SCT, ACBD3, MRNIP, EIF4E2, NANOGNB, HSD17B7, IDH3B, DSPP, ZNF417, RNF32, ZNF587, MIIP, PDGFB, ZYG11A, REN, BIRC2, THTPA, TMEM63A,
WDFY1, POU4F3, FAM20C, MEX3D, PGBDF, P3H1, WNT7B, GPR37L1, HOXC5, TNFRSF8, TSPAN33, DYNLT3, RABL2B, KLHL25, PRPS1L1, MAP2K5, CDC42BPA, CD33, CYP2E1, BCL6B, RGN, STH, NKD2, SMARCD1, MAGEE1,
EMP1, CLTB, TKTL2, IRGQ, RC3H1, GPR149, HSF2BP, TMEM220, GPX5, TNFRSF19, ARHGAP18, ANKRD65, BRK1, HBM, DERL2, DYNLT1, BHLHE41, PDE6C, LMTK2, C3orf22, PON2, ADAM12, PRSS57, LCMT2, QRICH1,
NKX6-1, PAFAH1B2, SNX1, TRIM28, TAAR8, TEK, NDUFV3, CLUH, FAM168B, OR1N2, PRKAR2B, IGSF22, DMC1, HHIP, PTGER4, EEF1AKMT3, CYP39A1, SMG8, DEFB131A, CRYAB, CALML5, TMEM160, GLI4, ZZEF1, NFIB,
BICDL1, CLK4, HMGB2, C11orf68, FOXD3, MTSS2, GNRHR, SIGLEC11, AFF4, TAF11, PTRH1, TAPBP, INKA1, PRDM14, CFB, IDH3G, MOCOS, OPN1LW, TNNT3, GUCY1B1, ACD, NOL3, MAGEC2, GJA1, H3C4,
TBC1D1, EPN3, KRTAP12-3, MYCBP, XKR6, NTF3, PRSS48, ASB12, PROX2, RIDA, ARSJ, TSSK6, FBXL15, TMEM130, L1CAM, KIF1C, CIDEA, SLC9B2, NHERF1, AKR1C4, DIP2C, PCDH18, TDP2, FAM221A, BICDL2,
DSP, CHRND, SMPD1, FRA10AC1, ACY3, RAB11A, FANCA, MYEOV, PHF23, FCSK, MFSD1, VWC2L, YWHAG, ASB11, NHSL3, LSM14B, CLIP3, COL9A3, RHBDF1, OR4C13, NTRK1, GPR18, PLCL1, NAPEPLD, WNT4,
CYP2W1, TMEM41A, EDN2, ESYT3, MEGF11, UCN, DIP2B, THUMPD3, NOXO1, ZNF280A, ANKFY1, THEM4, CNNM3, RABL6, KRTAP19-2, BMP1, C20orf141, EIF4EBP2, ZIM3, CATSPERD, HAGH, SYNE2, XCL2, FAM120B, SFN,
LIN7C, P4HA3, FANCE, TMEM11, PLIN3, PRR5, LRP5, RAB15, NAALADL2, FGF18, ADNP2, PREX2, SCGB1D4, LBP, ENDOD1, CIAO2A, MINDY2, POC1B, ENOPH1, TRMT44, SAMHD1, SGK2, OTUD7B, PCNX3, SHARPIN,
SLC2A9, CEBPB, CDC25A, TNFRSF18, TBX15, STAB2, SACS, DACT3, ARHGAP8, CCND3, LRTM1, VCPKMT, REM2, CDKN2D, PAK5, IVL, EXOC2, PLK3, CKMT2, SLC48A1, KDM3A, TMEM182, TPCN2, APOBEC3A, CYP21A2,
LTN1, LHCGR, SAYSD1, WNT1, SUFU, N4BP1, MID1IP1, SLC47A2, SCAI, CPT1B, ZBTB4, DNASE1, ACTL7B, S100A13, ZNF513, AGRN, SLC30A7, PRMT9, STAMBPL1, SPATA2L, GJC3, SUPT3H, KCNA1, MTFR1L, RDH5,
MEGF8, RIMKLB, DLEU7, CCDC77, CD300LG, HOXA4, ANGPTL8, LRRC41, FLOT1, ATP5MC1, AMDHD1, CASQ1, FOSL2, FAM114A2, OOSP2, NFE2L2, KEAP1, MINDY4, HNRNPR, CCL21, RAB8A, FOXC1, EMILIN1, CAPS, RANBP17,
NKAIN1, RTL8C, DDX60L, LAGE3, MLPH, HAND2, KCNC1, AQP4, ACRV1, SPAG6, DPYSL4, OR5AU1, GPR153, PPM1G, CEP97, POFUT3, NME4, OTUD1, FOXE1, TRIM77, ATP1A3, CERS1, FAHD1, SDK2, RAB39A,
C12orf56, LDLR, FGD6, PPP1R37, CBR1, CCER2, RAP2A, CCDC27, APOA5, MACROD1, RCOR3, TMEM97, NPTX1, DDIT4L, STOML2, OR2T12, SLC2A4, SLC51A, EHMT1, PLEKHF2, GARIN4, NAGPA, PRKCD, SPA17, UBAP2L,
TMA7, SCPEP1, CLSTN3, NCOA7, FAM124A, TIMM17B, FBLIM1, ALKBH4, SELPLG, PDS5A, POMC, WDR90, SPTB, ASB6, SOS1, ZSCAN25, ABHD6, SH3BP5L, SPMIP6, PLIN5, LIPG, C4orf46, LRRC57, NF2, PTPRA,
CD163L1, SHISA3, FKBP1A, TAGLN, SPATA13, RNF224, COL10A1, ERBB2, RGS12, CMC2, BLTP3A, INHA, VPS26B, ZNF554, FOCAD, CRLF1, SERTM1, C12orf43, EIF2AK3, STX12, USP20, WIPF2, MAP2K3, H2AJ, ZNF552,
ABCG8, TNNI2, DUSP13B, GAL3ST2, INSYN1, MYL7, DRD5, KLKB1, ARHGEF10L, ANO9, IL17D, ST8SIA6, CXCL8, TMX3, IRX3, LMNTD2, C1orf116, AJM1, GDPD5, DHCR24, SDF2, GPRASP1, OR6M1, SORCS3, SERTAD4,
GSTK1, FASTK, DPH6, TMEM54, TNFRSF6B, CCDC170, METTL13, GP1BA, PSME3, PFKFB4, UBFD1, ZFHX3, ERP29, LBHD1, LIN28A, PBX2, FKBP7, URGCP, IL24, LRATD1, RILPL2, FRG1, NRN1, SLC25A5, AKIRIN1,
SLC39A8, TM9SF2, BIRC7, PJVK, RNF150, DDA1, AURKAIP1, MSRB1, LIPE, DBI, SLA2, KCNQ4, TEDC2, PGLYRP1, TM7SF3, THOP1, C8orf34, SYT1, CPLANE2, FOXR2, VAT1, ACMSD, NMB, SPIRE1, TUBB1,
TCERG1, PPL, TMEM181, LAMC2, RAP1GAP, VPS8, CDK5RAP2, FSCN2, VEGFD, FAM161B, NUDT16L1, CHRAC1, SERPINA4, YJEFN3, ZNF10, FAM3A, MYL12B, HCLS1, GHRHR, CA2, SLC1A7, CRY2, KCNC4, NCOA1
